Curated Gene Ontology annotations of one organism
Evidence codes: IDA direct assay

extracellular region (cellular component, GO:0005576)
- P86915 (Pseudin-B): located in, IDA PMID:23029273

defense response to Gram-negative bacterium (biological process, GO:0050829)
- P86915: involved in, IDA in interaction with taxon 53413 PMID:23029273; involved in, IDA in interaction with taxon 1322345 PMID:23029273; involved in, IDA in interaction with taxon 287 PMID:23029273

defense response to Gram-positive bacterium (biological process, GO:0050830)
- P86915: involved in, IDA in interaction with taxon 1280 PMID:23029273

killing of cells of another organism (biological process, GO:0031640)
- P86915: involved in, IDA in interaction with taxon 287 PMID:23029273; involved in, IDA in interaction with taxon 53413 PMID:23029273; involved in, IDA in interaction with taxon 1322345 PMID:23029273

Organism: Pseudis bolbodactyla
